# familial partial lipodystrophy type 5

Organism: Rattus norvegicus
Source: Alliance of Genome Resources disease annotations
Evidence codes: IEA electronic annotation

A familial partial lipodystrophy characterized by autosomal recessive inheritance that has material basis in mutation in the CIDEC gene on chromosome 3p25.

Associated genes (1):
- Cidec (cell death-inducing DFFA-like effector c): implicated via orthology, IEA based on CIDEC (Hsa)

Identifier: DOID:0070203
Synonyms: CIDEC-RELATED CONDITION; CIDEC-RELATED FAMILIAL PARTIAL LIPODYSTROPHY; CIDEC-related FPLD; familial partial lipodystrophy associated with CIDEC mutations; FPLD5; LIPODYSTROPHY, FAMILIAL PARTIAL, TYPE 5
Parent terms: is a familial partial lipodystrophy; is a autosomal recessive disease
